# inner dental epithelium

Organism: Homo sapiens
Source: Harmonizome dataset TISSUES Text-mining Tissue Protein Expression Evidence Scores
Set type: tissue
Association: protein-tissue associations from automated text-mining of biomedical literature
Measurement: association by text-mining

Inner enamel epithelium, the columnar epithelial layer of enamel matrix, secreting ameloblasts, of the odontogenic organ of a developing tooth. (BRENDA Tissue and Enzyme Source Ontology, BTO_0003463)

Genes (105):
- AMELY (amelogenin Y-linked)
- AMELX (amelogenin X-linked)
- AMBN (ameloblastin)
- PTCH2 (patched 2)
- PRTG (protogenin)
- BMP4 (bone morphogenetic protein 4)
- SHH (sonic hedgehog signaling molecule)
- RPL21 (ribosomal protein L21)
- PLXNB3 (plexin B3)
- NOTCH2 (notch receptor 2)
- MSX2 (msh homeobox 2)
- ITM2A (integral membrane protein 2A)
- DPYSL4 (dihydropyrimidinase like 4)
- FGF10 (fibroblast growth factor 10)
- SACK1H (scaffolding CK1 anchoring protein H)
- FGF4 (fibroblast growth factor 4)
- PLXNC1 (plexin C1)
- PLXNB2 (plexin B2)
- NOTCH2NLA (notch 2 N-terminal like A)
- NGFR (nerve growth factor receptor)
- CELSR1 (cadherin EGF LAG seven-pass G-type receptor 1)
- KRT14 (keratin 14)
- SHOX2 (SHOX homeobox 2)
- FZD3 (frizzled class receptor 3)
- TUFT1 (tuftelin 1)
- BMP2 (bone morphogenetic protein 2)
- CD44 (CD44 molecule (IN blood group))
- JAG1 (jagged canonical Notch ligand 1)
- TRAF4 (TNF receptor associated factor 4)
- DNAJB6 (DnaJ heat shock protein family (Hsp40) member B6)
- JAG2 (jagged canonical Notch ligand 2)
- PITX2 (paired like homeodomain 2)
- MET (MET proto-oncogene, receptor tyrosine kinase)
- TJP3 (tight junction protein 3)
- LAMA5 (laminin subunit alpha 5)
- PTPRF (protein tyrosine phosphatase receptor type F)
- PLXNA1 (plexin A1)
- TAB1 (TGF-beta activated kinase 1 (MAP3K7) binding protein 1)
- MSX1 (msh homeobox 1)
- PLXNB1 (plexin B1)
- ITGA6 (integrin subunit alpha 6)
- SIX5 (SIX homeobox 5)
- DNAJA1 (DnaJ heat shock protein family (Hsp40) member A1)
- CRABP1 (cellular retinoic acid binding protein 1)
- TGM2 (transglutaminase 2)
- TFDP3 (transcription factor Dp family member 3)
- RGMB (repulsive guidance molecule BMP co-receptor b)
- SDC3 (syndecan 3)
- SIX4 (SIX homeobox 4)
- ACP3 (acid phosphatase 3)
- BMPR1B (bone morphogenetic protein receptor type 1B)
- FOXJ1 (forkhead box J1)
- POSTN (periostin)
- NOTCH1 (notch receptor 1)
- NTF4 (neurotrophin 4)
- NOTCH4 (notch receptor 4)
- NEO1 (neogenin 1)
- CDH1 (cadherin 1)
- RBP2 (retinol binding protein 2)
- PCNA (proliferating cell nuclear antigen)
- DCC (DCC netrin 1 receptor)
- TRAF1 (TNF receptor associated factor 1)
- SMAD6 (SMAD family member 6)
- PAX9 (paired box 9)
- FN1 (fibronectin 1)
- CRABP2 (cellular retinoic acid binding protein 2)
- TGFB1 (transforming growth factor beta 1)
- PHEX (phosphate regulating endopeptidase X-linked)
- CRYAA (crystallin alpha A)
- ALPG (alkaline phosphatase, germ cell)
- ALPL (alkaline phosphatase, biomineralization associated)
- ALPP (alkaline phosphatase, placental)
- SIX2 (SIX homeobox 2)
- FST (follistatin)
- GDNF (glial cell derived neurotrophic factor)
- BGLAP (bone gamma-carboxyglutamate protein)
- EIF3A (eukaryotic translation initiation factor 3 subunit A)
- NGF (nerve growth factor)
- ENAM (enamelin)
- NRP2 (neuropilin 2)
- TJP2 (tight junction protein 2)
- WNT10B (Wnt family member 10B)
- DLL1 (delta like canonical Notch ligand 1)
- SMAD4 (SMAD family member 4)
- SIX1 (SIX homeobox 1)
- CYP26A1 (cytochrome P450 family 26 subfamily A member 1)
- SDC4 (syndecan 4)
- ROCK1P1 (Rho associated coiled-coil containing protein kinase 1 pseudogene 1)
- FGF9 (fibroblast growth factor 9)
- BMP7 (bone morphogenetic protein 7)
- STAT2 (signal transducer and activator of transcription 2)
- GJA5 (gap junction protein alpha 5)
- NTF3 (neurotrophin 3)
- CYP26C1 (cytochrome P450 family 26 subfamily C member 1)
- TRAF3 (TNF receptor associated factor 3)
- NDUFA5 (NADH:ubiquinone oxidoreductase subunit A5)
- NRTN (neurturin)
- ROCK1 (Rho associated coiled-coil containing protein kinase 1)
- TMSB4X (thymosin beta 4 X-linked)
- RBP1 (retinol binding protein 1)
- CCN2 (cellular communication network factor 2)
- NUCLEOLIN (nucleolin multifunctional protein)
- CDH2 (cadherin 2)
- EPHA4 (EPH receptor A4)
- AQP5 (aquaporin 5)
